Organism: Candida albicans SC5314
Source: Gene Ontology annotations
Aspect: biological process
Evidence codes: IEA electronic annotation

Genes annotated directly: acts upstream of or within, IEA (4):
CAALFM_C103470CA, CAS4, CBK1, MOB2

Further genes annotated to more specific terms (3):
- SOG2 (Sog2p)
- CKA1 (casein kinase 2 catalytic subunit)
- CST20 (mitogen-activated protein kinase kinase kinase kinase)

GO term: regulation of establishment or maintenance of bipolar cell polarity regulating cell shape
Any process that modulates the frequency, rate or extent of establishment or maintenance of bipolar cell polarity regulating cell shape.
Identifier: GO:2000100
Parent terms: is a regulation of establishment or maintenance of bipolar cell polarity; is a regulation of establishment or maintenance of cell polarity regulating cell shape
Regulates: regulates establishment or maintenance of bipolar cell polarity regulating cell shape
Child terms with annotated genes: regulation of establishment of bipolar cell polarity regulating cell shape (1); positive regulation of establishment or maintenance of bipolar cell polarity regulating cell shape (4)
